# type 2 metabotropic glutamate receptor binding

Organism: Homo sapiens
Source: Gene Ontology annotations
Aspect: molecular function
Evidence codes: IPI physical interaction; ISS sequence or structural similarity

Binding to a type 2 metabotropic glutamate receptor.

Genes annotated directly (2):
- NHERF2 (NHERF family PDZ scaffold protein 2): enables, ISS
- NHERF1 (NHERF family PDZ scaffold protein 1): enables, IPI with UniProtKB:P31421 PMID:28392297

Identifier: GO:0031799
Parent terms: is a G protein-coupled glutamate receptor binding
